# Hepatic Vein Thrombosis

Organism: Homo sapiens
Source: DisGeNET, all sources
Class: Disease or Syndrome

Score 0.3 or more (2):
- F5 (coagulation factor V)
- JAK2 (Janus kinase 2)

Score 0.1 to 0.3 (3):
SERPINC1, CD55, PIGM

Score below 0.1, mostly text-mined (18):
- F2 (coagulation factor II, thrombin)
- AFP (alpha fetoprotein)
- SERPINE1 (serpin family E member 1)
- BCS1L (BCS1 ubiquinol-cytochrome c reductase complex chaperone)
- CALR (calreticulin)
- CYP2C9 (cytochrome P450 family 2 subfamily C member 9)
- DBI (diazepam binding inhibitor, acyl-CoA binding protein)
- EPO (erythropoietin)
- LCN2 (lipocalin 2)
- MMP7 (matrix metallopeptidase 7)
- MTHFR (methylenetetrahydrofolate reductase)
- PROC (protein C, inactivator of coagulation factors Va and VIIIa)
- THBS1 (thrombospondin 1)
- GFI1B (growth factor independent 1B transcriptional repressor)
- STMN2 (stathmin 2)
- TET2 (tet methylcytosine dioxygenase 2)
- VKORC1 (vitamin K epoxide reductase complex subunit 1)
- ZNF469 (zinc finger protein 469)

UMLS: C0019154
